# Suprabasal cell, Esophagus

Organism: Mus musculus
Source: CellMarker 2.0
Tissue: Esophagus
Condition: normal

Marker genes (2):
- Atp1b3 (ATPase, Na+/K+ transporting, beta 3 polypeptide): experiment (PMID 35443762)
- Krt4 (keratin 4): experiment (PMID 33972733)

Papers: A biomechanical switch regulates the transition towards homeostasis in oesophageal epithelium. Nature cell biology 2021 (PMID 33972733) | Single cell transcriptomic analysis reveals cellular diversity of murine esophageal epithelium. Nature communications 2022 (PMID 35443762)
